Organism: Homo sapiens
Source: HGNC gene groups

Members (5):
THBS2, THBS4, THBS3, COMP, THBS1

Gene group: Thrombospondin family (THBS)
References: PMID:21875984.
Identifier: HGNC group 2231
